Organism: Homo sapiens
Source: ChEA3 tissue library, retina
Content: genes co-expressed with the factor in samples of this tissue

Co-expressed genes (300):
CLDN7, S100A4, SERPINB5, RHOV, CFD, H2AJ, PDE1A, ANXA8, VAMP8, PLAAT2, TRIM29, POU2AF2, TESC, BST2, AVPI1, PKP3, ESRP2, FOXN1, KCNK15, FZD10, PTGES, SCARA5, GJB3, ERMP1, PSCA,
FOXD3, GDA, IMPA2, MSLN, TMEM238, MAGEA6, SLC12A3, EPPK1, PGAP2, SLPI, PRSS21, RP11-748H22.1, PCSK9, S100P, RAP2CP1, HOXC11, HOXA10, GJB5, MISP, CAPG, ASS1, IGHV1OR15-4, RP11-361C13.1, BAG1, SRMS,
MAGEB17, LGALS9B, TSC22D3, ALPP, CT83, ALPI, C11orf86, AQP3, ALPG, AKAP8P1, HOXA13, SLC27A2, HOXA10-HOXA9, RP11-599B13.9, RPS24P17, MAGEA3, MAGEB2, HOXA11, FBLN1, PAGE1, MRPS35P3, IFI30, ELF3, CTC-295J13.3, RP11-313M3.1,
ART1, RP11-470B22.1, CCN5, MAGEB6, CPS1, RP11-736N17.9, GCHFR, RP3-406C18.1, OSBPL5, DNPH1, ATP5MC1P6, SPINK6, TLX3, NDRG1, RP11-471M2.4, SOX17, PTPN6, KAZALD1, RAB20, AC087762.1, EVPLL, B3GNT3, MAGEA9, TMEM45B, PNKDP1,
RP11-762N20.1, EN2, SLC25A24P1, FOXC1, EIF1P4, EPGN, AC006130.4, FA2H, RP11-775A1.2, PTMAP4, MYZAP, RP11-666O2.4, OAS1, MTND3P1, AC092570.1, ECEL1P1, KCNK1, SVEP1, MSLNL, HOXC13, SSU72P6, NPY4R2, DUSP9, RPL18P13, PRR23A,
MYO1E, ASS1P1, DDIT4, HOXC10, H2AC19, SLC5A10, LY6K, RP11-718M20.5, TPT1P12, KLF5, CTD-2139B15.1, RP1-142F18.2, LENG9, RP1-4G17.5, PRAC2, PLAAT3, RP11-144G6.13, ABCC2, TNFSF9, GLP2R, CDA, CD24P2, ENPP7, OR51A9P, HYAL1,
PC, SCNN1A, SSU72L4, MFSD12, PASD1, LAMC3, DNMT3L, RP11-433C9.3, GALM, MBNL3, PZP, FGL1, CTB-159G17.4, RP11-448K10.1, AC009133.22, MCRIP2P1, RHOG, TTLL12, RP11-460N20.3, RNY4P13, TNS4, SAPCD2P3, BIK, AGFG2, SNRPCP5,
IGFL1P1, TGFBR3, SELENBP1, RP1-85D24.1, ZNF831, NDUFC2, ANGPTL5, C19orf33, CH507-9B2.2, TBX1, AL022344.2, NXPE2, MYPN, TRIM68, BLVRB, NPY4R, RP11-589M2.1, CH17-38B12.4, H3C15, H3C14, TMPRSS3, KCNQ1, ZFHX3, KRT19, AC016577.1,
LDHAL6B, RP11-350O14.18, MAGEA12, CTD-3222D19.2, GABRE, SEC14L4, RP11-597M17.3, RP11-810P12.1, H3C13, RP11-354B3.1, TCFL5, RNF225, HPDL, RP3-363L9.1, STUM, CBY3, H4C9, RP11-603B24.6, GKN2, SLC7A5P2, SLC43A3, CARD10, ANO9, PITX1, RP1-169K13.3,
RRM1, TEKTIP1, RP13-766D20.1, HTATIP2, OR51R1P, CA5B, ZBTB7B, RNF223, CTD-2138O14.1, HMGN1P16, SACK1B, RPS2P25, IL18, OTULINL, SIK1, COL4A6, EHF, PRTN3, ANKRD9, ALOX12B, RP11-263F14.3, CALHM3, NKX2-3, PTK6, TFRC,
MRPL24, PIM3, STEAP4, CNFN, FGFBP1, DLX3, RP5-862P8.2, PLA2G4A, MCAT, PAQR5, GAL, ECH1, SNX18P2, TREHP1, SGK1, ECEL1P3, PRPS2, STS, RASSF5, SACK1A, TINCR, TARS2, NPNT, NAPRT, SAMD9,
RP11-712L6.8, STOM, LAGE3, RP11-864G5.8, GSTM3, CD70, ZG16B, CTSL, C1QTNF1, FARSA, EXOSC4, PRR5, SDR16C5, GCOM1, LYPD3, HMX3, PRRG2, RBBP8NL, TTC38, FNDC3CP, SBK3, SH3TC1, IFITM1, VTI1BP4, RHOB

Transcription factor: STAT5A (signal transducer and activator of transcription 5A)
